Set: Keratoconus
Species: Homo sapiens
Database: Enrichr library DisGeNET
Set type: genes associated with a disease
Resource: https://www.disgenet.org

Genes (165):
A2M, ABCA4, ACP2, ACTB, AGBL5, AHI1, AIPL1, ANTXR1, AQP5, ARHGEF18, ARL2BP, ARL6, BANP, BBS2, BEST1, CA4, CASP9, CAST, CAT, CDHR1, CEP290, CERKL, CFAP418, CLC, CLRN1,
CNGA1, CNGB1, COL3A1, COL5A1, COL8A2, CRB1, CRX, CTSB, CTSG, CTSV, DHDDS, DOCK9, DSG3, ELAVL1, EMP3, ENO1, EYS, FAM161A, FNDC3B, FOXO1, FSCN2, GCLC, GDF6, GGTLC1, GSN,
GUCA1B, GUCY2D, HCFC1, HGF, HGSNAT, HRAS, IDH3B, IFT140, IFT172, IL1B, IL1RN, IL6, IMPDH1, IMPG2, IQCB1, KCNJ13, KERA, KIZ, KLF6, KLHL7, KRT12, KRT3, LBX1, LCA5, LMX1B,
LOC102724197, LOX, LRAT, MAK, MAP3K19, MERTK, MIR184, MMP1, MMP9, MPDZ, NEIL1, NEK2, NGF, NGFR, NMNAT1, NR2E3, NRL, OFD1, PARP1, PCARE, PCYT1A, PDE6A, PDE6B, PDE6G, PIEZO2,
PIP, PLOD1, POLG, POMGNT1, POTEF, PRCD, PRDM5, PROM1, PRPF3, PRPF31, PRPF4, PRPF6, PRPF8, PRPH2, RAB3GAP1, RBP3, RD3, RDH12, REEP6, RGR, RHO, RLBP1, ROM1, RP1, RP2,
RP9, RPE65, RPGR, RPGRIP1, RXRA, S100A2, S100A4, SAG, SCAPER, SEMA4A, SFRP1, SLC4A11, SLC7A14, SLC7A2, SLPI, SMAD2, SNRNP200, SOD1, SOD3, SP1, SPATA7, TGFB2, TIMP1, TIMP3, TNF,
TOPORS, TSC1, TSC2, TTC8, TUB, TULP1, UGCG, USH2A, VSX1, WNT10A, XRCC1, ZEB1, ZNF408, ZNF469, ZNF513
